Therapeutic Target Database, literature-reported target

Drugs by highest clinical status
Investigative: PMID21627121C2 (inhibitor); PMID20936789C31 (inhibitor); GSK579289A (inhibitor)

Function: Regulates centrosome separation (essential for the formation of bipolar spindles and high-fidelity chromosome separation) by phosphorylating centrosomal proteins such as CROCC, CEP250 and NINL, resulting in their displacement from the centrosomes. Regulates kinetochore microtubule attachment stability in mitosis via phosphorylation of NDC80. Involved in regulation of mitotic checkpoint protein complex via phosphorylation of CDC20 and MAD2L1. Plays an active role in chromatin condensation during the first meiotic division through phosphorylation of HMGA2. Phosphorylates: PPP1CC; SGO1; NECAB3 and NPM1. Essential for localization of MAD2L1 to kinetochore and MAPK1 and NPM1 to the centrosome. Phosphorylates CEP68 and CNTLN directly or indirectly. NEK2-mediated phosphorylation of CEP68 promotes CEP68 dissociation from the centrosome and its degradation at the onset of mitosis. Involved in the regulation of centrosome disjunction. Protein kinase which is involved in the control of centrosome separation and bipolar spindle formation in mitotic cells and chromatin condensation in meiotic cells.
EC number: EC 2.7.11.1
Class: Kinase
Synonyms: Serine/threonine-protein kinase Nek2; NimA-related protein kinase 2; NimA-like protein kinase 1; Never in mitosis A-related kinase 2; NLK1; NEK2A; HSPK 21
Gene: NEK2
Target: NIMA-related kinase 2 (NEK2)
